Organism: Homo sapiens
Source: Human Phenotype Ontology gene annotations

Genes with this phenotype in their diseases (29):
- AIP (AHR interacting HSP90 co-chaperone): Acromegaly (ORPHA:963, frequent); growth hormone secreting pituitary adenoma 1 (OMIM:102200); Pituitary gigantism (ORPHA:99725, frequent)
- AKT1 (AKT serine/threonine kinase 1): Meningioma (ORPHA:2495, frequent)
- BAP1 (BRCA1 associated deubiquitinase 1): Meningioma (ORPHA:2495, frequent)
- BRAF (B-Raf proto-oncogene, serine/threonine kinase): Craniopharyngioma (ORPHA:54595, frequent)
- CDH23 (cadherin related 23): TSH-secreting pituitary adenoma (ORPHA:91347, occasional)
- CTNNB1 (catenin beta 1): Craniopharyngioma (ORPHA:54595, frequent)
- DDC (dopa decarboxylase): Aromatic L-amino acid decarboxylase deficiency (ORPHA:35708, occasional)
- GNAS (GNAS complex locus): McCune-Albright syndrome (OMIM:174800); McCune-Albright syndrome (ORPHA:562, occasional); pituitary adenoma 3 (OMIM:617686)
- GPR101 (G protein-coupled receptor 101): Acromegaly (ORPHA:963, frequent); Chromosome Xq26.3 Duplication Syndrome (OMIM:300942, 24/27)
- LEF1 (lymphoid enhancer binding factor 1): Ectodermal dysplasia 17 with or without limb malformations (OMIM:621224, 1/12)
- MEN1 (menin 1): multiple endocrine neoplasia type 1 (OMIM:131100); Pituitary gigantism (ORPHA:99725, frequent)
- MSTO1 (misato mitochondrial distribution and morphology regulator 1): mitochondrial myopathy-cerebellar ataxia-pigmentary retinopathy syndrome (OMIM:617675); Mitochondrial myopathy-cerebellar ataxia-pigmentary retinopathy syndrome (ORPHA:502423, frequent)
- NF2 (NF2, moesin-ezrin-radixin like (MERLIN) tumor suppressor): Meningioma (ORPHA:2495, frequent)
- PDE11A (phosphodiesterase 11A): Carney complex (ORPHA:1359, frequent)
- PDGFB (platelet derived growth factor subunit B): Meningioma (ORPHA:2495, frequent)
- PIK3CA (phosphatidylinositol-4,5-bisphosphate 3-kinase catalytic subunit alpha): Meningioma (ORPHA:2495, frequent)
- PMM2 (phosphomannomutase 2): PMM2-CDG (ORPHA:79318, occasional)
- POLR3A (RNA polymerase III subunit A): Wiedemann-Rautenstrauch syndrome (ORPHA:3455, frequent)
- PRKAR1A (protein kinase cAMP-dependent type I regulatory subunit alpha): Carney complex (ORPHA:1359, frequent)
- PRLR (prolactin receptor): familial hyperprolactinemia (OMIM:615555, 3/3)
- SMARCB1 (SWI/SNF related BAF chromatin remodeling complex subunit B1): Meningioma (ORPHA:2495, frequent)
- SMARCE1 (SWI/SNF related BAF chromatin remodeling complex subunit E1): Meningioma (ORPHA:2495, frequent)
- SMO (smoothened, frizzled class receptor): Meningioma (ORPHA:2495, frequent)
- STAT5B (signal transducer and activator of transcription 5B): Laron syndrome with immunodeficiency (ORPHA:220465, frequent)
- SUFU (SUFU negative regulator of hedgehog signaling): Meningioma (ORPHA:2495, frequent)
- TERT (telomerase reverse transcriptase): Meningioma (ORPHA:2495, frequent)
- TRAF7 (TNF receptor associated factor 7): Meningioma (ORPHA:2495, frequent)
- TRHR (thyrotropin releasing hormone receptor): Resistance to thyrotropin-releasing hormone syndrome (ORPHA:99832, frequent)
- TSHB (thyroid stimulating hormone subunit beta): Isolated thyroid-stimulating hormone deficiency (ORPHA:90674, frequent)

Phenotype: Increased circulating prolactin concentration
The presence of abnormally increased levels of prolactin in the blood. Prolactin is a peptide hormone produced by the anterior pituitary gland that plays a role in breast development and lactation during pregnancy.
Identifier: HP:0000870
Synonyms: Hyperprolactinaemia; Hyperprolactinemia; Prolactin excess
Parent terms: is a Hyperpituitarism
